Organism: Homo sapiens
Source: Harmonizome dataset GeneSigDB Published Gene Signatures
Set type: PubMedID
Association: gene-PubMedID associations by PubMedID of publication reporting gene signature
Measurement: association by data aggregation

Genes (56):
- ABHD14A (abhydrolase domain containing 14A)
- ANLN (anillin, actin binding protein)
- ARID1A (AT-rich interaction domain 1A)
- ASAP1 (ArfGAP with SH3 domain, ankyrin repeat and PH domain 1)
- ATXN7L3B (ataxin 7 like 3B)
- CCNE2 (cyclin E2)
- CD68 (CD68 molecule)
- CDC25A (cell division cycle 25A)
- CHPF (chondroitin polymerizing factor)
- COMMD5 (COMM domain containing 5)
- DCP1A (decapping mRNA 1A)
- DDHD1 (DDHD domain containing 1)
- DDX6 (DEAD-box helicase 6)
- DIP2B (DIP2 acetate--CoA ligase B (putative))
- DNAJB1 (DnaJ heat shock protein family (Hsp40) member B1)
- EIF2D (eukaryotic translation initiation factor 2D)
- ETFB (electron transfer flavoprotein subunit beta)
- ETHE1 (ETHE1 persulfide dioxygenase)
- FAM76B (family with sequence similarity 76 member B)
- FBXW11 (F-box and WD repeat domain containing 11)
- FIGNL1 (fidgetin like 1)
- FOS (Fos proto-oncogene, AP-1 transcription factor subunit)
- GADD45A (growth arrest and DNA damage inducible alpha)
- GADD45B (growth arrest and DNA damage inducible beta)
- GADD45G (growth arrest and DNA damage inducible gamma)
- GMPPB (GDP-mannose pyrophosphorylase B)
- GRPEL2 (GrpE like 2, mitochondrial)
- GTF3A (general transcription factor IIIA)
- H3C2 (H3 clustered histone 2)
- HAX1 (HCLS1 associated protein X-1)
- JUNB (JunB proto-oncogene, AP-1 transcription factor subunit)
- MAN2A1 (mannosidase alpha class 2A member 1)
- MAP1LC3B (microtubule associated protein 1 light chain 3 beta)
- MCL1 (MCL1 apoptosis regulator, BCL2 family member)
- MOGS (mannosyl-oligosaccharide glucosidase)
- MRTFA (myocardin related transcription factor A)
- NAA38 (N-alpha-acetyltransferase 38, NatC auxiliary subunit)
- PNRC2 (proline rich nuclear receptor coactivator 2)
- PPP1R15A (protein phosphatase 1 regulatory subunit 15A)
- PTPN9 (protein tyrosine phosphatase non-receptor type 9)
- RAD1 (RAD1 checkpoint DNA exonuclease)
- RBX1 (ring-box 1)
- RCOR1 (REST corepressor 1)
- ROCK2 (Rho associated coiled-coil containing protein kinase 2)
- RPL32 (ribosomal protein L32)
- RPP25L (ribonuclease P/MRP subunit p25 like)
- SGK1 (serum/glucocorticoid regulated kinase 1)
- SOCS1 (suppressor of cytokine signaling 1)
- SPPL3 (signal peptide peptidase like 3)
- SPRYD4 (SPRY domain containing 4)
- SRP9 (signal recognition particle 9)
- WDR20 (WD repeat domain 20)
- ZBTB45 (zinc finger and BTB domain containing 45)
- ZEB1 (zinc finger E-box binding homeobox 1)
- ZFAND2A (zinc finger AN1-type containing 2A)
- ZNF639 (zinc finger protein 639)

Gene list: 15120961-Figure4
Study: PMID:15120961
Link: http://genesigdb.org/genesigdb/signaturedetail.jsp?signatureId=15120961-Figure4
